PMC6483993-41598 2019 42990 MOESM3 ESM.xlsx-DYRK1A HCIs-Guard Et Al Interactomes DYRK1A
Homo sapiens, Enrichr library Rummagene kinases

Study: PMC6483993
Set type: gene sets mined from supplementary tables of open-access papers
Resource: https://rummagene.com/

Genes (107):
- EPS15 (epidermal growth factor receptor pathway substrate 15)
- TOMM34 (translocase of outer mitochondrial membrane 34)
- ANAPC2 (anaphase promoting complex subunit 2)
- AKR1A1 (aldo-keto reductase family 1 member A1)
- PPM1G (protein phosphatase, Mg2+/Mn2+ dependent 1G)
- ANAPC1 (anaphase promoting complex subunit 1)
- XPO7 (exportin 7)
- SCRIB (scribble planar cell polarity protein)
- ABCF2 (ATP binding cassette subfamily F member 2)
- NOS1AP (nitric oxide synthase 1 adaptor protein)
- BCAP31 (B cell receptor associated protein 31)
- RNF169 (ring finger protein 169)
- ERC1 (ELKS/RAB6-interacting/CAST family member 1)
- PSMD5 (proteasome 26S subunit, non-ATPase 5)
- PHB2 (prohibitin 2)
- NF1 (neurofibromin 1)
- TSC2 (TSC complex subunit 2)
- FZR1 (fizzy and cell division cycle 20 related 1)
- PPP6R1 (protein phosphatase 6 regulatory subunit 1)
- CAMSAP1 (calmodulin regulated spectrin associated protein 1)
- RRM1 (ribonucleotide reductase catalytic subunit M1)
- ANAPC4 (anaphase promoting complex subunit 4)
- WDR70 (WD repeat domain 70)
- CCDC97 (coiled-coil domain containing 97)
- CTTNBP2NL (CTTNBP2 N-terminal like)
- VPS29 (VPS29 retromer complex component)
- BICD2 (BICD cargo adaptor 2)
- BUB1B (BUB1 mitotic checkpoint serine/threonine kinase B)
- DNAJC7 (DnaJ heat shock protein family (Hsp40) member C7)
- FHL2 (four and a half LIM domains 2)
- TRIM56 (tripartite motif containing 56)
- PPP1R2P1 (protein phosphatase 1 regulatory inhibitor subunit 2 pseudogene 1)
- CAPN2 (calpain 2)
- ANKHD1 (ankyrin repeat and KH domain containing 1)
- TRIP12 (thyroid hormone receptor interactor 12)
- DCPS (decapping enzyme, scavenger)
- KRI1 (KRI1 homolog)
- DYRK1A (dual specificity tyrosine phosphorylation regulated kinase 1A)
- TROAP (trophinin associated protein)
- DPYSL2 (dihydropyrimidinase like 2)
- WDR47 (WD repeat domain 47)
- BABAM2 (BRISC and BRCA1 A complex member 2)
- CFL2 (cofilin 2)
- EAF1 (ELL associated factor 1)
- AARSD1 (alanyl-tRNA synthetase domain containing 1)
- TONSL (tonsoku like, DNA repair protein)
- MED18 (mediator complex subunit 18)
- ABCF2-H2BK1 (ABCF2-H2BK1 readthrough)
- TIMELESS (timeless circadian regulator)
- ALDH9A1 (aldehyde dehydrogenase 9 family member A1)
- PHF6 (PHD finger protein 6)
- MLLT3 (MLLT3 super elongation complex subunit)
- AP3B1 (adaptor related protein complex 3 subunit beta 1)
- LRRC47 (leucine rich repeat containing 47)
- NSUN2 (NOP2/Sun RNA methyltransferase 2)
- WDR62 (WD repeat domain 62)
- GBF1 (golgi brefeldin A resistant guanine nucleotide exchange factor 1)
- LNPEP (leucyl and cystinyl aminopeptidase)
- NTMT1 (N-terminal Xaa-Pro-Lys N-methyltransferase 1)
- SUPT20H (SPT20 homolog, SAGA complex component)
- DCAF7 (DDB1 and CUL4 associated factor 7)
- PEX19 (peroxisomal biogenesis factor 19)
- PPP1R2 (protein phosphatase 1 regulatory inhibitor subunit 2)
- CDC23 (cell division cycle 23)
- RAD18 (RAD18 E3 ubiquitin protein ligase)
- EXOSC1 (exosome component 1)
- CAT (catalase)
- PLBD2 (phospholipase B domain containing 2)
- GLCCI1 (glucocorticoid induced 1)
- AFF1 (ALF transcription elongation factor 1)
- ANAPC16 (anaphase promoting complex subunit 16)
- SLC38A10 (solute carrier family 38 member 10)
- PARN (poly(A)-specific ribonuclease)
- CAMSAP2 (calmodulin regulated spectrin associated protein family member 2)
- SRPK1 (SRSF protein kinase 1)
- PPP4R2 (protein phosphatase 4 regulatory subunit 2)
- TANC1 (tetratricopeptide repeat, ankyrin repeat and coiled-coil containing 1)
- TSC1 (TSC complex subunit 1)
- RRM2 (ribonucleotide reductase regulatory subunit M2)
- TTK (TTK protein kinase)
- ANKHD1-EIF4EBP3 (ANKHD1-EIF4EBP3 readthrough)
- CNBP (CCHC-type zinc finger nucleic acid binding protein)
- CAMKK2 (calcium/calmodulin dependent protein kinase kinase 2)
- FN1 (fibronectin 1)
- ERCC5 (ERCC excision repair 5, endonuclease)
- HAUS2 (HAUS augmin like complex subunit 2)
- TGM2 (transglutaminase 2)
- SUPT7L (SPT7 like, STAGA complex subunit gamma)
- RFX7 (regulatory factor X7)
- DDHD2 (DDHD domain containing 2)
- PTGES3L-AARSD1 (PTGES3L-AARSD1 readthrough)
- HUWE1 (HECT, UBA and WWE domain containing E3 ubiquitin protein ligase 1)
- LRBA (LPS responsive beige-like anchor protein)
- PCYT1A (phosphate cytidylyltransferase 1A, choline)
- ANAPC5 (anaphase promoting complex subunit 5)
- NOTCH2 (notch receptor 2)
- KMT2D (lysine methyltransferase 2D)
- CDC27 (cell division cycle 27)
- ELP2 (elongator acetyltransferase complex subunit 2)
- RALGAPA1 (Ral GTPase activating protein catalytic subunit alpha 1)
- CCDC124 (coiled-coil domain containing 124)
- NUP35 (nucleoporin 35)
- LIG1 (DNA ligase 1)
- BDP1 (BDP1 general transcription factor IIIB subunit)
- FAM53C (family with sequence similarity 53 member C)
- FAM117B (family with sequence similarity 117 member B)
- PPP1R2B (PPP1R2 family member B)
